GO term: organelle membrane
Species: Rattus norvegicus
Database: Gene Ontology annotations
Description: A membrane that is one of the two lipid bilayers of an organelle envelope or the outermost membrane of single membrane bound organelle.
Identifier: GO:0031090
Parent terms: is a membrane; part of membrane-bounded organelle
Child terms with annotated genes: endoplasmic reticulum membrane (1236); vesicle membrane (1018); organelle inner membrane (532); symbiont-containing vacuole membrane (4); extrinsic component of organelle membrane (45); nuclear membrane (273); mitochondrial membrane (782); Golgi cisterna membrane (67); trans-Golgi network membrane (58); photoreceptor disc membrane (10); bounding membrane of organelle (1965); perinuclear endoplasmic reticulum membrane (4)
Aspect: cellular component
Further genes annotated only to more specific terms: 3508
Evidence codes: IDA direct assay; ISS sequence or structural similarity

Genes annotated directly (3):
- Faah (fatty acid amide hydrolase): located in, IDA PMID:9122178
- Map1lc3a (microtubule-associated protein 1 light chain 3 alpha): located in, IDA PMID:11060023
- Rdh16 (retinol dehydrogenase 16): located in, IDA PMID:11601977

Genes annotated directly: located in, ISS (5):
- Itm2b (integral membrane protein 2B)
- Rnf152 (ring finger protein 152)
- Ryr1 (ryanodine receptor 1)
- Slc22a17 (solute carrier family 22, member 17)
- Slc39a8 (solute carrier family 39 member 8)
